Organism: Homo sapiens
Source: Harmonizome dataset HPO Gene-Disease Associations
Set type: phenotype
Association: gene-phenotype associations by mapping disease genes to disease phenotypes
Measurement: association by data aggregation

Genes (8):
- MBTPS2 (membrane bound transcription factor peptidase, site 2)
- COL6A1 (collagen type VI alpha 1 chain)
- FKBP14 (FKBP prolyl isomerase 14)
- SAT1 (spermidine/spermine N1-acetyltransferase 1)
- COL6A2 (collagen type VI alpha 2 chain)
- COL6A3 (collagen type VI alpha 3 chain)
- DSG4 (desmoglein 4)
- KRT16 (keratin 16)

Gene list: follicular hyperkeratosis
A skin condition characterized by excessive development of keratin in hair follicles, resulting in rough, cone-shaped, elevated papules resulting from closure of hair follicles with a white plug of sebum. (Human Phenotype Ontology, HP_0007502)
Link: http://compbio.charite.de/hpoweb/showterm?id=HP:0007502
